Organism: Homo sapiens
Source: miEAA, NPInter precursor

microRNAs (1):
- hsa-mir-320a

microRNA set: IFFO2
